Set: Liver enzyme levels (alkaline phosphatase)
Species: Homo sapiens
Database: Harmonizome dataset GWAS Catalog SNP-Phenotype Associations
Link: https://www.ebi.ac.uk/gwas/search?query=Liver enzyme levels (alkaline phosphatase)
Set type: phenotype
Association: gene-phenotype associations by manual GWAS curation
Measurement: genetic association by data aggregation from genome-wide association and other genetic association studies

Genes (7):
- NBPF3 (NBPF member 3)
- GPLD1 (glycosylphosphatidylinositol specific phospholipase D1)
- FUT2 (fucosyltransferase 2 (H blood group))
- ABHD12 (abhydrolase domain containing 12, lysophospholipase)
- ST3GAL4 (ST3 beta-galactoside alpha-2,3-sialyltransferase 4)
- ABCB11 (ATP binding cassette subfamily B member 11)
- FADS2 (fatty acid desaturase 2)
